microRNA set: ZBTB38
Species: Homo sapiens
Database: miEAA, NPInter mature

microRNAs (31):
hsa-miR-613 hsa-miR-205-5p hsa-miR-590-3p hsa-miR-323a-3p hsa-miR-661 hsa-miR-4322 hsa-miR-4256 hsa-miR-135b-3p hsa-miR-34b-3p hsa-miR-6088 hsa-miR-130a-3p hsa-miR-608 hsa-miR-302b-3p hsa-miR-449c-3p hsa-miR-377-3p hsa-miR-23a-3p hsa-miR-4265 hsa-miR-628-3p hsa-miR-4770 hsa-miR-877-3p hsa-miR-452-3p hsa-miR-633 hsa-miR-556-3p hsa-miR-3143 hsa-miR-489-3p
hsa-miR-298 hsa-miR-143-3p hsa-miR-155-3p hsa-miR-4296 hsa-miR-92a-2-5p hsa-miR-23b-3p
